Organism: Homo sapiens
Source: Harmonizome dataset PFOCR Pathway Figure Associations 2024
Set type: pathway
Association: protein-pathway associations extracted from figures in published literature
Measurement: association by literature curation

Genes (14):
ATF2, DAXX, ELK1, FADD, FAS, MAPKAPK2, MAPKAPK3, MAX, SRF, STAT1, TAB1, TRADD, TRAF2, TRAF6

Set: PMC2268699__F1
p38 MAPK canonical signalling pathway (Pathway Figure Optical Character Recognition, )
Study: PMC2268699
Link: https://pfocr.wikipathways.org/figures/PMC2268699__F1.html
